Organism: Mus musculus
Source: miEAA, GO Annotations indirect mature

microRNAs (1):
- mmu-miR-23a-3p

microRNA set: regulation of mast cell proliferation (GO:0070666)
